Transcription factor: HOXB9 (homeobox B9)
Species: Homo sapiens
Database: ChEA3 tissue library, liver
Content: genes co-expressed with the factor in samples of this tissue

Co-expressed genes (300):
BTG4, JAG1, NQO1, PERP, HOXB8, AXIN2, FAT1, FAM171B, TAS2R38, CLPSL2, IFNL3P1, CRABP2, KRT71, KTN1, IFNGR1, TMEM52B, TXNRD1, RP11-794P6.2, C6orf118, NEBL, HLA-U, HOXB3, PDP1, HOXB6, BMP4,
RNF43, SGPL1, SPEM1, CST9LP2, APOBEC3B, GSR, LPCAT2, RP11-11A9.1, CTD-2537I9.19, CHRM1, ZNF703, SUN3, HOXB7, FRMD5, MPP7, SYNGR4, OLR1, CYB5B, ME1, RP11-208G20.2, SNX25, MTNR1A, UGT8, SH3GL2, PFKM,
SMIM45, EEF1A2, VWDE, MPP2, AIF1L, DNAJC5G, EN2, DLX3, SGPP2, CLDND1, CDCP1, PTMA, CDKL2, RP11-1223D19.6, PLCB4, SATB2, MLF1, TNNT1, HUNK, CA11, CDH24, USH1G, SRMS, GLCE, SCML2P1,
FOXQ1, OR5AC1, TBATA, SLC1A5, JAKMIP3, HOXB4, HTR6, RIMKLA, STOX1, PTK7, PAQR5, THEMIS3P, DLX4, ADGRB2, VGF, SEPTIN3, GLB1L2, RP11-104H15.12, CCN2, RPRD1A, MREGP1, VANGL1, SLC6A6, MYO1D, DISP3,
RP11-271K11.1, AC068831.17, AP2B1, MLLT3, CFAP97, USP17L20, ZCCHC12, CTDSPL, CTB-60B18.10, GNG13, PPT1, IL20RA, NPTXR, GALNT6, ENPP5, CTD-3187F8.7, PPM1H, SLC16A1, CEP55, CTD-2555K7.3, ZNF385A, PIMREG, MAPK12, KCNJ5-AS1, MCIDAS,
PLEKHG4, ZNF280A, ASIC1, NXN, OBSCN-AS1, CLSTN1, PALD1, RP11-143E21.1, SLC41A1, ADGRL1, RASSF3, PLEKHB2, METAP1, TKT, SLC7A8, RPS18, NAT16, SPTLC2, LHX5, NKX3-2, INTS13, OXCT1, GOLGA2P7, ARNT2, KLRC2,
TMEM221, PRB3, HDAC1, ARF3, RP11-564D11.3, OR6B2, ZNRF3, NKX6-1, ALOXE3, LRP8, OR7E83P, NETO2, DDN, SEPTIN10, SINHCAF, DMRT2, YBX2, USP17L18, PTBP3, OR5AC4P, SLC71A2, FAM90A25P, QSOX2, RIMS3, H2AZ2,
MCOLN2, CKAP2, IPO7, B3GALNT2, OR13E1P, RP11-78F17.3, AC130360.8, RP11-573D15.1, WNT6, HMGN4, PTGFRN, PBK, EFCAB14, PPFIBP1, RAET1K, PDCD1, MSX2, EPHB3, RPSA, HOXB5, MORN5, IGF2R, LHB, EPDR1, PPP1CC,
TRIM37, DLG3, DKKL1, EEF1A1, AP1S1, CTD-3074O7.7, ULBP3, KCNA2, RP11-280K24.6, HOXB13, DHX40, AC090094.1, IL17RD, HMGA1P8, RP11-368M16.5, NR1D1, IL27RA, KREMEN2, ANKS6, FBXO36P1, PAICS, NANOS1, FOCAD, PAK6, AC068831.11,
UBE2E1, CMTM4, SOCS7, KIF23, SSRP1, EGR3, LDHB, CDC25C, B4GALT5, CD22, CAMSAP1, SMKR1, METTL9, LRRC56, RP11-554D14.3, RP11-554D14.4, SLC6A20, LA16C-349E11.1, PLCB3, RP11-599B13.8, COTL1, AHCYL1, IGSF9B, HSDL1, EIF2AK1,
ADAM11, GXYLT2, FOXM1, HMMR, NACC1, NPM1, CDC20, SUMO2P17, FERMT1, CNNM4, NCAPD2, TNFSF9, GPR107, CLPSL1, PKM, RFESDP1, DMRTA2, LMNB2, C1QL4, SIM2, RARG, LRIT1, ASF1B, KHDRBS1, CTB-60B18.23,
RP11-11A9.2, RPL12, ARHGAP11A, HNRNPUL1, CCDC110, FBXO41, ZNF37CP, GAPDHP22, PRKCG, ASPH, MYO10, CIMIP2C, ZNF311, GJA3, CDCA2, XRCC6, PPP1R26, AC004754.3, DESI2, BAZ2A, CTBP2, ARTN, AC130360.7, NUDT21, COL6A4P1
